Pulmonary sequestration
Homo sapiens, Enrichr library Rare Diseases GeneRIF ARCHS4 Predictions

Set type: genes associated with a disease
Resource: https://www.ncbi.nlm.nih.gov/gene/about-generif

Genes (200):
ABCC1, ACTN1, ACTN4, ACTR2, ADAM15, ADAM9, AHNAK, AKT1, ANKRD52, ANO6, ANXA11, APH1A, APLP2, ARAP1, ARHGEF11, ASPH, ATP13A3, ATP8B1, B4GALT5, BCL3, BCL9L, BLTP2, CANT1, CAPN1, CAPN2,
CAPNS1, CAST, CD151, CDC42BPB, CDC50A, CHMP4B, CHPF2, CHST15, CNOT12, CPD, CRIM1, CTDSP2, CTNNA1, CTNND1, CYFIP1, DLST, DNM2, ECE1, EFHD2, EHBP1L1, EHD4, EIF4G1, ELF4, EPHA2, ERGIC1,
ESYT2, EXT1, FAM120A, FLII, FLNA, FLNB, FNDC3B, FOSL2, FURIN, GALNT10, GANAB, GNAI2, GNB2, GNG12, GNS, GPR107, GRN, HDLBP, IGF2R, IL13RA1, INF2, IQGAP1, ISY1-RAB43, ITGA3, ITGB1,
ITGB5, ITPR3, KDM5C, KHNYN, LAMC1, LAMP1, LASP1, LIMA1, LIMK2, LITAF, LMNA, LRP10, LRRC59, MAP3K3, MAPKAPK2, MCL1, MGAT1, MGAT4B, MICAL2, MINK1, MMP14, MOGS, MPRIP, MSN, MVP,
MYH9, MYO1C, MYO1E, MYO9B, MYOF, NADK, NDST1, NFE2L1, NIBAN2, NOTCH2, NT5E, NUCB1, OGFR, OGFRL1, OSMR, P4HB, PACSIN2, PALM2AKAP2, PARP4, PDCD6IP, PHC2, PICALM, PKM, PLCB3, PLXNB2,
PNPLA6, PPARD, PPP1R18, PSAP, PTPRK, PVR, PXN, RAB35, RAB5C, RAD23B, RNF145, RPS6KA4, RRBP1, RXRA, S100A11, SBNO2, SDC4, SDF4, SEC61A1, SEMA4B, SEPTIN9, SERINC2, SGMS2, SH3BP5L, SHC1,
SLC16A3, SLC39A7, SLC6A6, SLC9A1, SLK, SMAD3, SMCR8, SNX33, SP1, SPSB1, SQSTM1, SRXN1, STAT6, STK24, STK40, SUPT6H, SURF4, SZRD1, TAOK2, TBC1D2, TBC1D2B, TEP1, TFE3, TGFBR2, TGOLN2,
TINAGL1, TJP2, TLN1, TM9SF3, TMBIM1, TMEM127, TMEM63B, TNFRSF1A, TNIP1, TPD52L2, TPM4, TRAPPC10, TRIM25, TRIP12, UBE2Z, UBE3C, UPF1, VASP, VCL, WDR1, XPO6, ZDHHC20, ZDHHC5, ZDHHC7, ZYX
